Organism: Homo sapiens
Source: Enrichr library Orphanet Augmented 2021
Set type: genes associated with a disease
Resource: http://www.orphadata.org/

Genes (102):
ADAMTS1 ADAMTSL1 ADGRL2 ADGRL4 AMOTL1 ANGPTL2 ANTXR1 BGN BOC C1QTNF5 CACHD1 CACNA2D1 CALD1 CCN2 CDH11 CNN3 COL12A1 COL14A1 COL16A1 COL1A1 COL1A2 COL3A1 COL4A1 COL4A2 COL5A1
COL5A2 COL6A1 CXCL12 DCN DDR2 DKK3 DPYSL3 DZIP1 EDIL3 EDNRA EFEMP1 EFS FAT4 FBLN1 FBN1 FBXL7 FIBIN FNDC1 FRMD6 FRZB FSTL1 GAS1 GJA1 GLI2 GLI3
HAS2 HMCN1 ID4 IGFBP5 ISLR KDR KIRREL1 KIT LAMA4 LDB2 LHFPL6 LIFR LMOD1 LOX LRCH2 LUM MAMDC2 MFAP4 MMP2 MPDZ MXRA5 NYNRIN PAMR1 PARD3B PARVA
PCDH18 PDGFRA PDZRN3 PGAP4 PLAT PLSCR4 POSTN PRKG1 PRRX1 PTN PTPN21 RBFOX2 RUNX1T1 SEMA5A SEMA6D SFRP1 SLIT2 SNAI2 SULF1 SVEP1 TEK THBS2 THY1 TIMP3 TMEM47
TNC ZNF521

Gene set: Piebaldism ORPHA:2884
